Organism: Homo sapiens
Source: Harmonizome dataset TargetScan Predicted Conserved microRNA Targets
Set type: microRNA
Association: target gene-microRNA associations predicted using conserved miRNA seed sequences
Measurement: association by computational motif search

Genes (96):
CCDC149 LBP CLEC4F TMEM185B SEMA3C UBE2W ACVR2B WNT4 TLCD2 SDF2L1 CARINH TEAD3 SLC9A5 CYTH4 HNRNPU GLUD1 PHOX2A USH1G SLC2A1 PHF23 FGF1 IER5L TTC14 YTHDF3 ASIC1
HTRA3 ULK3 FGFR1OP2 KPNA1 SEMA7A GK5 FNDC5 PHF21A DCAF1 ZFP91 CLVS1 SYN1 NAA25 MLEC ZDHHC21 NIPA2 HPCAL4 TRAF3 ENHO ITSN1 MOCS1 GOLGA3 GRIN3A DCUN1D4 SUN1
JPH1 SESTD1 RAB2A AAK1 KLF3 ATOH7 TNKS MAP3K12 NUFIP2 NOVA1 MAP3K13 SMIM21 ZC2HC1C SEMA4C NDRG4 SLC7A14 FZD3 CD300E H3-3B CSNK1G1 KDM5C ADCY2 DUSP16 KCNK3 PPP1R9B
QTMAN CAPN5 FGFR1 PKD1 FOXL2NB PIK3C2B THRB ESS2 RAI1 TLN2 MED1 CPLX2 PRPF40A CBX5 PLXNA1 SP1 PTGR3 ZBTB47 TMEM86A NFIB CREB1

Gene set: hsa-miR-4751
Link: http://www.targetscan.org/cgi-bin/targetscan/vert_70/targetscan.cgi?mirg=hsa-miR-4751
